Organism: Homo sapiens
Source: Enrichr library IDG Drug Targets 2022
Set type: protein targets of a drug or compound
Resource: https://drugcentral.org/

Genes (10):
SIRT5, QPRT, SARM1, SIRT1, HCAR2, HCAR3, NNMT, SIRT3, SIRT2, FAAH

Set: Nicotinamide
